Compound: LISDEXAMFETAMINE DIMESYLATE
Species: Homo sapiens
Database: DGIdb

Targets (6):
- ADRA1A (adrenoceptor alpha 1A): TEND, TdgClinicalTrial
- ADRA1B (adrenoceptor alpha 1B): TEND, TdgClinicalTrial
- SLC18A2 (solute carrier family 18 member A2): inhibitor; ChEMBL, TdgClinicalTrial
- SLC6A2 (solute carrier family 6 member 2): other/unknown; ChEMBL
- SLC6A3 (solute carrier family 6 member 3): other/unknown; ChEMBL, TEND, TdgClinicalTrial
- TAAR1 (trace amine associated receptor 1): TTD
